Organism: Homo sapiens
Source: ChEA3 tissue library, adipose
Content: genes co-expressed with the factor in samples of this tissue

Co-expressed genes (300):
RP5-877J2.1, THAP12P2, UBQLNL, SLC67A1-AS, RP11-325P15.1, RP11-424C20.2, MRPS21P1, PPP1R26P4, AC004158.1, VSIG2, CABP4, XK, RP11-315D16.2, GDPD1, AC006116.27, DCDC2, MTATP6P2, PATZ1, NAA80, FSD1, FOXF2, ZNF641, FAM86C2P, TUBD1, TMEM213,
XKR8, STUM, HPSE, LYSMD3, DNAL4, PARD6G, OAZ3, UBIAD1, CH17-64J14.4, ZSCAN2, LNX2, PCDHGB2, CTD-2265D6.2, NOM1, RCHY1, SNAI3, CTC-281F24.3, LA16C-431H6.6, ZSCAN29, SLC38A6, DELEC1, SRBD1, SLC24A1, WDR76, PIGM,
DUSP11, PLEKHG1, RP11-488C13.1, HRK, INAFM1, ZFP91-CNTF, ARHGAP10, ATF1, TIGD2, PLPPR2, ZNF510, FBXW11, PDGFC, STAG3L2, METTL6, TSTD2, PIGA, ABCA13, FAUP1, CTD-3088G3.8, CRPPA, NFE2L3, CARD19, HEXIM1, BACH2,
RAB11A, TBC1D22A, GPBAR1, MTERF4, MRPL48, TNNT1, DOK5, B3GNT2, GOLGA2P5, CSTF1, DHODH, NCF1, LAGE3, TJAP1, NOP10, RP11-705C15.2, KDM4A, CCDC127, TSHZ1, POGLUT1, H2BC26, COG2, CEP85L, REC8, AKAP19,
SETP5, RP11-449H3.3, GALNS, ADHFE1, PARP12, NPTXR, ZNF43, HDAC4, ZCCHC2, ARFIP1, RBM33, DHX33, THAP3, CUL9, STOX2, MRE11, WDR48, ZNF528, PEX13, SEMA3F, VENTX, ITGA8, ACADL, RHOG, CH17-385C13.2,
ABHD5, MMRN1, RCCD1, C2CD5, IPO8, ZNF428, XPO6, SIRT1, COQ4, HIPK1, LDB1, WDR18, XAB2, GGH, DOP1A, MIDEAS, SLC8B1, ERBIN, SIK3, C1QTNF7, KIF2A, WDR33, H3C15, H3C14, GTF2IRD2,
H2BC6, GTF3C2, BIN2, GDF7, TMEM154, PPIP5K1, BCKDHA, CASK, MAF, Z97634.3, RNF123, EXOC1, UBXN11, CMTM6, NECAB1, ZKSCAN1, ETV6, NXPE3, GBA2, CEP104, DENND4B, CD302, MXI1, RNF6, TRAPPC1,
ZNF778, SNCA, STRN, FAM177A1, UPF2, NSMAF, ATP6V1B2, MCMBP, ASAP2, BRD3, RB1, SLC43A2, SLC11A1, FGFR1OP2, STMP1, TPSAB1, UBE2K, MARK3, IQGAP2, UBTF, ZC3H12A, METTL17, GTF2IP1, SCAF8, NCBP1,
NKAP, FCGR2B, NYNRIN, PXK, KMT2B, NPHP3, RNF149, MFN1, NOL9, METTL8, ACHE, PTPN23, DNAJC15, SCLY, HEBP1, SNX2, SCYL2, DAPK2, FLCN, CNOT1, ACOT11, FCGR3B, SLC35E1, SLC12A6, COQ10B,
ZNF75A, ARID2, CAPRIN2, NUBP2, AIG1, SYT17, SGSM2, MICAL1, SLC24A3, GPD2, PREX1, PCNX3, BTD, AMFR, IVNS1ABP, TPRG1, WASHC5, SIN3B, NLRC5, ZNF322, PJA2, ADAP2, VGLL4, ALDH7A1, CUL3,
DNAH1, ZNF277, SOX18, RAB29, ZFYVE16, MAX, PPP1CA, CTNNAL1, CDC42, SCARA5, IL10RA, EGFLAM, RRM2, NSD2, CEBPB, STAMBPL1, ZC3HAV1, DDX39B, SPTLC3, UBE4B, GNG5, CBLB, PAPSS1, TRIM13, TMED4,
TGFB1, ALPL, DIP2C, LTA4H, LMOD3, PLXNB1, SNX29, TBX15, KDSR, NFAT5, HNRNPA3, TRIP6, RUFY3, RPRD2, EML3, ADAMTS5, RBM38, SWAP70, ADCY9, ATG2A, LARP4, HIVEP2, ARHGEF15, ADGRE5, SLC25A36

Transcription factor: NRF1 (nuclear respiratory factor 1)
